# ELF1 (E74 like ETS transcription factor 1)

Organism: Homo sapiens
Source: ChEA3 tissue library, retina
Content: genes co-expressed with the factor in samples of this tissue

Co-expressed genes (300):
AC013461.1, SWAP70, RAB13, IFIH1, GLTP, PLSCR1, CREB3L2, TRIM5, PARP9, REEP3, SUCLG2, PARP4, EMP1, CAST, LIMS1, LATS2, NFE2L2, TGFBR2, BNC2, TMBIM1, TMEM87B, DTX3L, CHST11, SYPL1, PKP2,
RUNX1, ACVR1, DDR2, S100A11, CPNE3, PPFIBP1, IL15RA, ANXA1, ELK3, LEPROT, IFI44, RIN2, BCL3, UACA, ETS2, LRRFIP1, PLD1, PERP, CTSB, ARHGAP17, NFKB1, ITGA6, KDSR, PALM2AKAP2, RAP2B,
IFI16, HTR7P1, UHMK1, CYFIP1, RHOA, SPTLC1, UTRN, STARD13, SLFN5, LPP, IL17RA, ETS1, RBMS1, GBP3, SEC24D, CASP4, SLC28A3, ANXA5, KIF1C, LIPA, SEPTIN10, MYLK, PTPN14, WNT3, INPP4B,
ZC3HAV1, LAMP1, MYL12A, ANTXR1, SP110, FAM114A1, TMOD3, ADRB2, DSG2, YES1, SPPL2A, PCYT1A, GNPTAB, CD99, ADGRF4, ARHGEF10, BTN2A3P, SGMS2, STARD5, MET, EDEM1, LCTL, SSH1, PARP14, PDGFC,
AP3B1, LAMC1, ACO1, CD82, MUC1, APOBEC3F, FAM120A, NMI, BTN3A3, SSPN, TPST2, EIF2AK4, TGOLN2, GNG12, MAGT1, CHP1, TRIM14, POGLUT3, ESYT2, RRAS2, TNFRSF10B, ADAM9, PAPSS2, PLA2G4A, DSC3,
MAP3K6, PAWR, LEPR, DLC1, BCL10, NOTCH2, AHR, HYCC1, S100A10, CLINT1, VPS4B, GLIPR2, TNFRSF1A, DPYD, PRRG1, F3, SRPX, WWTR1, KANK2, LAPTM4A, PHACTR2, CASP7, RAI14, ZDHHC7, ITPRIP,
EHD2, MSN, STEAP3, ANXA11, GBP1, VAMP3, ASAP1, KLHL5, RHOJ, CAPN2, FHL3, NR2F2, EXT1, ITPRIPL2, TUFT1, ATL3, MGST1, WASF2, PDLIM1, HLA-E, SMAD3, CDV3, LHFPL2, HSPB1, TGFBR3,
ARPC2, PLS3, CMPK1, HRH1, FXYD5, RAB27B, MAP7D3, ECM1, C1RL, C6orf89, GBP2, AC108463.2, PARVA, TNS3, FRMD6, TRIM6, AC093616.4, NIBAN1, SLC25A43, RNPEP, HEBP1, PABPC1, RAB29, NR3C1, MYL12B,
RBMS2, IQGAP1, FOSL2, STX4, LRP10, NHSL3, ITGB1, RPS27L, TP53, SETD7, MYH9, DOCK1, SEC23IP, ACTN1, C3orf52, VANGL1, DSE, SH3BP4, SLC16A4, MSANTD3, SH3KBP1, RAP1B, RBMS3, SERPINB8, DRAM1,
TLN1, CCDC9B, CNN2, ARPC5, CDKN1A, HFE, GLIS3, RSU1, CD164, LTBR, MGAT4B, TNS1, SLC16A13, BAX, RIN3, AOX1, PLOD2, ELF4, NEK6, TAX1BP3, ATP8B2, SPRED3, ANO10, MTPN, SLC43A1,
C1QTNF9B, VCL, MYADM, FNDC3B, PRXL2C, ANO6, PHLDB1, MYOF, MCU, IGF2R, TMEM217, DAB2, LRRC8E, STT3A, ETV6, NECAP2, SH3RF2, SLC35D2, ANXA2, IPO8, AHNAK, CD9, TSPAN14, PML, AJUBA,
SPATS2L, OSR2, PLIN3, AP1M2, CRTAP, F11R, PRRG4, CCDC71L, ZMAT3, PPP2R1B, ACOT9, DCBLD2, ARHGAP27, S100A2, MVP, ZDHHC20, B2M, DUSP7, SLC30A7, CCN3, TMEM63A, SDC1, FKBP9, UGCG, FLNA
